# galactose binding

Organism: Rattus norvegicus
Source: Gene Ontology annotations
Aspect: molecular function
Evidence codes: IDA direct assay; ISO sequence orthology

Binding to aldohexose galactose (galacto-hexose), a common constituent of many oligo- and polysaccharides.

Genes annotated directly (4):
- Galk1 (galactokinase 1): enables, IDA PMID:14304841; ISO
- Eng (endoglin): enables, ISO
- Clec4f (C-type lectin domain family 4, member F): enables, ISO
- Mbl2 (mannose binding lectin 2): enables, IDA PMID:8557671

Identifier: GO:0005534
Parent terms: is a monosaccharide binding
